GO term: 5'-3' DNA/RNA helicase activity
Species: Sus scrofa
Database: Gene Ontology annotations
Description: Unwinding of a DNA/RNA duplex in the 5' to 3' direction, driven by ATP hydrolysis.
Identifier: GO:0033678
Synonyms: 5' to 3' DNA/RNA helicase activity; ATP-dependent 5' to 3' DNA/RNA helicase activity; ATP-dependent 5'-3' DNA/RNA helicase activity
Parent terms: is a DNA/RNA helicase activity
Aspect: molecular function
Evidence codes: IEA electronic annotation

Genes annotated directly (3):
- SETX (senataxin): enables, IEA
- UPF1 (UPF1 RNA helicase and ATPase): enables, IEA
- PIF1 (PIF1 5'-to-3' DNA helicase): enables, IEA
